GO term: negative regulation of protein localization to nucleus
Species: Nakaseomyces glabratus CBS 138
Database: Gene Ontology annotations
Description: Any process that stops, prevents or reduces the frequency, rate or extent of protein localization to nucleus.
Identifier: GO:1900181
Synonyms: down regulation of protein localisation to nucleus; down regulation of protein localization in cell nucleus; down regulation of protein localization in nucleus; down regulation of protein localization to nucleus; down-regulation of protein localisation to nucleus; down-regulation of protein localization in cell nucleus
Parent terms: is a regulation of protein localization to nucleus; is a negative regulation of protein localization
Regulates: negatively regulates protein localization to nucleus
Child terms with annotated genes: negative regulation of protein import into nucleus (1)
Aspect: biological process
Evidence codes: IEA electronic annotation

Genes annotated directly (1):
- CAGL0B03509g: acts upstream of or within, IEA

Further genes annotated to more specific terms (1):
- CAGL0I05390g
